Organism: Macaca mulatta
Source: Gene Ontology annotations
Aspect: biological process
Evidence codes: IEA electronic annotation

Genes annotated directly (2):
- ABCG5 (ATP binding cassette subfamily G member 5): involved in, IEA
- ABCG8 (ATP binding cassette subfamily G member 8): involved in, IEA

GO term: negative regulation of intestinal phytosterol absorption
Any process that stops, prevents, or reduces the frequency, rate or extent of the directed movement of phytosterols into the blood by absorption from the small intestine.
Identifier: GO:0010949
Parent terms: is a negative regulation of intestinal lipid absorption
Regulates: negatively regulates intestinal phytosterol absorption
